Organism: Mus musculus
Source: miEAA, miRWalk GO mature

microRNAs (6):
- mmu-miR-362-5p
- mmu-miR-1a-3p
- mmu-miR-15a-5p
- mmu-miR-34b-5p
- mmu-miR-297a-5p
- mmu-miR-340-5p

microRNA set: GO0045821 positive regulation of glycolysis
